peduncular paraventricular area of PHyA
Mus musculus (genes given as human orthologs), Harmonizome dataset Allen Brain Atlas Adult Mouse Brain Tissue Gene Expression Profiles

Set type: tissue
Association: gene-tissue associations by differential expression of gene across tissues
Measurement: gene expression by in situ hybridization

High expression (132):
GALNT5, MYBPH, ICE2, CLDND2, CPA3, OTOP3, SLC22A15, EPO, ITGB6, VMO1, PMCH, KRT8, EEF2KMT, UCN3, HCRT, LY96, IFI44L, TRPM1, ANKRD2, EFCAB9, WFDC5, IBA57, GPR50, S100G, TECTA,
GPX1, HTRA4, NAPEPLD, GRPEL2, TLR9, CAMSAP1, BMPER, NENF, OTP, CLEC1B, PUSL1, WNT3A, OXT, FRMPD2, IL27RA, VASH2, ZNF519, GPR82, SPEF2, SHCBP1L, TP73, C6orf15, LRAT, GART, IFNE,
ADAMTS13, AMHR2, COL22A1, EDNRA, LMBR1, ZNF408, CDH23, RSBN1L, TFAP2E, RXFP3, ALDH3B1, PSPN, GRAMD1A, FEZF1, SYDE1, ABCA9, ARHGAP27, GPR17, GPR101, IGFALS, GLI3, TNFRSF13C, PRELID1, NUBPL, COMMD8,
NKAIN2, RASL12, SELP, RAB31, ANGPT1, NR5A1, C4orf33, TENT5A, ZBTB5, DAPL1, CERS4, ACTRT3, MARCHF3, AVP, DPT, RDH14, ACER3, TCF21, KLHL25, BCAP29, CDC42EP2, CASP6, C14orf39, PRPF19, OR10V1,
SEMA4D, ESR2, ADAM21, PDGFRA, XIRP2, NSG2, ANKRD22, TRH, ERN1, DSCAM, TRHR, GOLGA7, FRMD8, DNAJB9, SIM1, POLDIP3, ADCY10, TBCK, ADRA2A, OR4M1, HMGCLL1, VAX1, ECEL1, APOA5, SYCE3,
YOD1, C5, MOSPD2, ODAPH, NEU2, ARMC2, OIT3

Low expression (203):
CFAP251, GINS3, OR2C1, ZNF780B, PLEK, BLZF1, ARRDC2, DTD2, IRF4, GLYCTK, KCNU1, DHPS, NRN1L, GBP6, CLEC16A, GATA6, SCARF2, PCDHGB1, HYKK, MYSM1, MRO, OR6B1, STAG1, PPP1R14D, HLTF,
SLC22A16, GRAMD2A, SEPTIN12, MED22, MYO1E, CLN8, UBQLN3, KRT39, PRAM1, ZNF367, C2orf76, LY6G5C, C5orf63, F9, GPAM, RBIS, NLRP2, NECAP2, AFF1, GLT1D1, POU2F3, FBXO27, TMPRSS11F, CEL, SLC6A14,
TSPYL5, TBX22, ADTRP, SPECC1, ATP7B, SH2D4A, CLEC5A, INIP, CSTF1, CALHM4, LACTB, DGKZ, AOC3, GFRAL, DNAAF2, BRCC3, DUOXA2, NME8, GML, TAS1R2, AMBN, NCF4, SPIC, ENDOV, SUCNR1,
TIMM21, GPR18, OSM, METTL21C, GDF9, NKAIN3, MAGEB18, PPP4R3B, KRT32, FSIP1, ALG1, LRRC14B, PSD4, PCDHA2, C1R, C11orf86, ADGRF2P, RBAK, NAPSA, ERF, ARHGAP30, BRI3, MOB3C, PGGT1B, YEATS4,
C8B, STAB2, KDM4C, ATP10B, NUFIP2, ADAM18, TEX55, PILRB, CSNK1G3, LAMTOR3, RILPL2, REM1, ARHGAP15, IL5RA, CACTIN, CFP, PEX26, CASQ1, OR4E2, OR4B1, PIGO, H3C15, PCGF5, PLA2G4B, TMEM95,
RRAS, C1orf210, ORC6, STKLD1, OXGR1, PLA2G2D, CYP2R1, TRIM6, TESPA1, ABCA6, H3C8, PTEN, WFIKKN1, MAGEB5, BAZ1A, NUFIP1, PRRG1, NFIB, CATSPERD, MUC20, PRKAG3, PIBF1, GRIK4, CCL13, TCF23,
HAUS7, BMP5, CCR8, WDFY2, DDX19A, CA5B, STX19, HMGCL, PRKCA, PTGER3, SHPK, SNX17, ACOT9, TRMT61A, ST6GALNAC2, TIMD4, RNF212, SUCLG2, LRRC3C, COBLL1, WASHC5, CYTH4, COMMD2, EGLN3, TG,
UTP25, RAB23, MYBPHL, PCBD2, KYAT3, FMR1, IPO11, VSIG10, SLC35D4, UBTD2, LDLRAD3, EXOSC1, VWDE, RTN4RL2, IQUB, C12orf71, EXOC4, FHIP1A, RNF213, ORC1, DDX49, IP6K3, TRIM10, SMOC2, TAAR6,
MEI4, PSMG2, CFAP97
